Set: 18172295-SuppTable2
Species: Homo sapiens
Database: Harmonizome dataset GeneSigDB Published Gene Signatures
Study: PMID:18172295
Link: http://genesigdb.org/genesigdb/signaturedetail.jsp?signatureId=18172295-SuppTable2
Set type: PubMedID
Association: gene-PubMedID associations by PubMedID of publication reporting gene signature
Measurement: association by data aggregation

Genes (268):
CYP46A1, ENPP2, NRGN, TMEFF1, TST, TMEM47, PLD3, JUP, ALDH4A1, NCOA2, S100A4, GRN, FHL1, BBLN, SOX4, BAIAP3, PDE4DIP, GNS, MT1H, HLA-DPA1, ZNF556, ING1, KLF2, MLF1, CDKN1C,
PTENP1, TTLL1, H3C10, MAPK8IP1, H4C8, GAGE4, H2BC8, SLC16A3, FGFR4, CCHCR1, CDK10, PRKAR2B, MARCKSL1, RRAS, SHTN1, MSX1, MT1X, WDR19, COTL1, H1-0, FN1, AASS, CGREF1, CENPF, EPAS1,
MXRA7, TXNIP, EFHC1, HMG20B, IL13RA1, ADCY9, CALCOCO1, ALDOC, CRIP2, FTCD, TSPAN12, H2AC25, MT1F, H4C12, HLA-DRB4, DNAAF11, AGRN, ATP13A2, PPARD, H2AJ, ASMTL, RAD9A, MEF2C, SELENOP, H4C9,
IDI1, HLA-DPB1, HSPA2, SCML1, CENPE, RAB4B, PRPH, TK1, ADAM15, DNM2, NCOA3, HLA-DRB1, SMARCD3, DOCK9, EHBP1L1, DPM3, TOP3B, CXCL10, PIK3CD, NEU1, PCSK1N, JAG2, SH3GL3, JUNB, H2AC6,
WASF1, RNASE4, HBA1, AKAP12, NAALAD2, DHRS2, BLTP1, RTN2, H2AC17, H3C4, PDGFRL, SBF1, CDC20, GMPR, PPM1E, SNTA1, HBA2, PPP2R3B, ZBTB20, ATP6V0D1, CD9, DDAH2, BMP2K, APLP2, L1CAM,
NRTN, PLXNA3, IFIT1, PDLIM7, H3C12, ENAH, MGST3, GLCE, SPAG6, G6PD, TRIP6, SPINK2, BCL6, FAM20C, SORBS1, CDC37, MFSD12, SPAG9, ZZEF1, H2AZ2, KIF4A, MAOA, TSPAN4, CDKN1A, CRK,
UBD, RNF128, KHK, TAOK3, HCFC1R1, PFN2, TUFT1, ANKRD13C-DT, STAT1, RABL2B, SYT11, FER, VRK3, NR4A2, PEG10, SLC9A1, CPD, H2BC21, CDKL3, DBN1, SFI1, MAPKAPK2, MARK2, H2AC13, HERC1,
AKR1C3, ITGA7, APLP1, ZSWIM8, GM2A, HES1, MYRF, H3C2, PAGR1, TMEM259, H2AC8, FDXR, HDAC3, ID2, STARD3, NUDT11, TOP2A, ITGA6, SLC6A8, CAMTA1, H2AC11, FTL, VCL, BRWD1, SLC25A28,
GPM6A, CYP1A1, CEP131, DNM3, ABAT, KATNB1, MBTD1, CCNF, RCN3, NEDD9, CFH, SLC4A8, H3-3B, TIMP3, GATA4, PTGER4, H2AC14, DAPK3, ACACA, CACNA1G, ARG2, BLVRB, RALGPS1, GSN, CSRP2,
CLTC, PLK2, PTTG1IP, BIRC5, MSH5, FSCN1, ANKRD6, CLPTM1, MT1E, CYRIA, TYK2, PPL, SDC4, MYO9B, PRDX2, SEC23IP, SLC17A7, H1-10, CHCHD7, CDKN2D, CTTN, HPSE, NCAM1, POR, MAN1B1,
SEZ6L2, NEFL, SERPINI1, ACSL3, GPSM2, DLX2, LAMP3, BIRC3, MT2A, PIGV, CDC34, DOCK6, LLGL2, GPAA1, GSTM4, MACROH2A1, ADARB1, SFXN3
